Carcinoma ovarian
Homo sapiens, miEAA, MNDR precursor

microRNAs (9):
hsa-mir-101-1, hsa-mir-21, hsa-mir-210, hsa-mir-214, hsa-mir-301a, hsa-mir-335, hsa-mir-509-1, hsa-mir-509-3, hsa-mir-99a
